Joubert Syndrome 17
Homo sapiens, Alliance of Genome Resources disease annotations

A Joubert syndrome characterized by episodic hyperpnea, abnormal eye movements, ataxia, and global psychomotor retardation that has material basis in compound heterozygous mutation in the C5ORF42 gene on chromosome 5p13.

Identifier: DOID:0110986
Synonyms: JBTS17
Parent terms: is a Joubert syndrome
Evidence codes: IAGP association of genotype and phenotype; IEA electronic annotation

Associated genes (1):
- CPLANE1 (ciliogenesis and planar polarity effector complex subunit 1): implicated via orthology, IEA based on Cplane1 (Mmu) | implicated, IAGP
